# gga-miR-1712-3p

Organism: Gallus gallus
Source: miRDB v6.0
Method: targets predicted by MirTarget, scored from 50 to 100; a score above 80 is most likely real

Predicted targets, score 80 to 90 (112):
ACER3, ADSS1, ANAPC10, APOB, AQP9, ARHGEF26, ARHGEF45, ARMC4, AUTS2, BBS5, C21orf91, CCDC169, CCDC186, CDIN1, CENPU, CEP55, CFL2, CLBA1, CLVS2, CNOT6L, COL24A1, CTXN3, DCK, DENND5B, DERL1,
DNAJB9, DPY30, DTWD2, ELP4, ENPP3, EOGT, FANCF, FUT9, GALNT1, GCNT7, GOLPH3, GRIA2, GTF2H5, INO80, L3MBTL3, LGMN, LMO2, LOC428851, LRRC3B, LRRK2, MBNL2, MEGF9, METTL21EP, MKL2, MTF2,
NAA50, NAF1, NAGA, NEK6, NFIB, NFYA, NKAIN3, NPAT, NUAK1, OSBPL11, OSBPL6, OSGIN2, PARPBP, PDE5A, PDE6C, PDZD11, PIM3, PITPNC1, PM20D1, POSTN, PUM1, RAD51B, RALB, RANBP1, RBM18,
RBM20, RELN, RFESD, SCIN, SCML2, SDC1, SEC24A, SLC12A1, SLC41A2, SLC45A4, SLC46A3, SLTM, SNAP23, SP3, SQLE, SRM, SSBP2, SSR1, STK24, STX7, SYPL1, SYT11, TC2N, TGFBR2, THADA,
THSD7A, TMEM161B, TMEM65, TMPO, TPD52, TRAPPC10, TSHZ3, UNC5D, VAV3, VKORC1L1, YWHAB, ZNF385D

Predicted targets, score 90 to 100 (57):
CCDC117, PTPN1, ECM2, HESX1, TMEM263, TLE1, RTEL1, JAK2, ABCC6, ZBTB2, INSYN2B, IRAK4, RBPJ, EPB41L4A, CSNK1A1, PROX1, MYEF2, CBLL1, TTI1, DSP, TLL1, RRP1B, FOXN3, CHRM3, ACBD5,
NELL1, TM9SF3, OC90, FREM2, CIT, TBC1D15, MARCHF7, SLC1A2, MPPE1, SLC12A2, RRAS, KLHL28, PSMA7, ITGB8, RUNX1T1, ANKRD12, SLC38A2, MECOM, XYLT1, TBC1D8, RORA, SLC7A6, EPHA6, CCSER1, ANKS6,
TSHZ2, ERP44, OGFRL1, SEPHS1, ETNK1, ITGB6, RSPH10B

Transcript models since retired from RefSeq, score 80 or more (112):
XM_015294271 XM_015287068 XM_015274392 XM_015286243 XM_015286694 XM_015282841 XM_004941237 XM_015274401 XM_422176 XM_015283110 XM_015287742 XM_015291728 XM_004943360 XM_413799 XM_015284135 XM_015274431 XM_015295808 XM_015292590 XM_015274385 XM_015278903 XM_015282770 XM_015276643 XM_015284688 XM_015281331 XM_015284136
XM_004941238 XM_015284687 XM_015288662 XM_004941236 XM_015286994 XM_015282478 XM_015284132 XM_015284134 XM_015274411 XM_015295814 XM_015292547 XM_004939641 XM_015286236 XM_015286809 XM_015294276 XM_015288984 XM_015294808 XM_015284689 XM_015288706 XM_015287743 XM_015278887 XM_015286990 XM_001231336 XM_015282776 XM_015279978
XM_015274407 XM_015276619 XM_015290176 XM_015300048 XM_015278894 XM_015287740 XM_004939640 XM_015287073 XM_420631 XM_015274382 XM_015286240 XM_004941239 XM_015288661 XM_015284133 XM_015295800 XM_015296726 XM_015278888 XM_015286995 XM_015282842 XM_015295822 XM_015274443 XM_015286389 XM_015289957 XM_015294096 XM_015278889
XM_015284690 XM_015286808 XM_015295825 XM_015274440 XM_015282771 XM_015285709 XM_015278489 XM_015281364 XM_015280077 XM_015296332 XM_015281327 XM_015292589 XM_015293130 XM_015278910 XM_015275131 XM_015274425 XM_015282905 XM_015286992 XM_015289726 XM_015288673 XM_015280081 XM_015292964 XM_419890 XM_015274436 XM_015283621
XM_015287741 XM_001234176 XM_004943504 XM_015292963 XM_015288956 XM_015287872 XM_015274396 XM_416181 XM_015274308 XM_003641852 XM_015280061 XM_015280060
